GO term: medium-chain fatty acid omega-1 hydroxylase activity
Species: Homo sapiens
Database: Gene Ontology annotations
Description: Catalysis of the reaction: an (omega-1)-ethyl medium-chain fatty acid + O2 + reduced [NADPH-hemoprotein reductase] = an (omega-1)-hydroxy-medium-chain fatty acid + H+ + H2O + oxidized [NADPH-hemoprotein reductase. A medium-chain fatty acid has an aliphatic tail containing 6 to 12 carbons.
Identifier: GO:0120503
Parent terms: is a fatty acid omega-1 hydroxylase activity
Aspect: molecular function
Evidence codes: IEA electronic annotation; ISS sequence or structural similarity

Genes annotated directly (1):
- CYP4B1 (cytochrome P450 family 4 subfamily B member 1): enables, ISS; IEA
